microRNA set: interleukin-8 production
Species: Homo sapiens
Database: miEAA, miRPathDB GO Biological process mature

microRNAs (3):
- hsa-miR-34a-5p
- hsa-miR-146a-5p
- hsa-miR-19a-3p
